Disease: autosomal recessive spinocerebellar ataxia 17
Species: Homo sapiens
Database: GenCC gene-disease validity submissions
Identifier: MONDO:0014503

Genes (1):
- CWF19L1 (CWF19 like cell cycle control factor 1): moderate (autosomal recessive, Ambry Genetics); strong (autosomal recessive, Labcorp Genetics (formerly Invitae)) PMID:25361784 PMID:26197978; supportive (autosomal recessive, Orphanet) PMID:25361784; strong (autosomal recessive, G2P) PMID:25361784 PMID:26197978
